Organism: Homo sapiens
Source: Enrichr library DepMap CRISPR GeneDependency CellLines 2023
Set type: genes whose CRISPR knockout reduces the fitness of a cancer cell line
Resource: https://depmap.org/

Genes (330):
ABHD15, ADK, ADSS2, AHCYL1, AKR1B15, AKR7A3, ALDOC, ALG10B, ALG6, ALMS1, ANAPC13, AP3B1, AP4S1, AREL1, ARL4D, ASIC1, ATG101, ATG13, ATG14, ATG9A, BAZ1B, BET1, BLTP2, BMPR1A, BNIP2,
BRAP, BRD2, BTAF1, BTBD18, C17orf58, C18orf32, C1D, C5orf15, C9orf78, CABP4, CACNB3, CAD, CARM1, CCDC112, CCDC172, CCNC, CD300LG, CD46, CDH5, CDX2, CEP152, CFAP97D1, CFHR5, CHKA, CHTOP,
CIAO2A, CISD2, CIT, CLK2, CMA1, CNTN1, COMMD6, COP1, COQ10B, COX5B, COX6C, CPNE6, CS, CTDSPL2, CTNNB1, CWC25, CYFIP1, DDIT4, DDX1, DEFB128, DHODH, DMXL1, DROSHA, DUXA, EEF1A1,
EFR3A, EIF3L, EIF4H, EIF5B, ENO1, ENTREP3, ESCO2, EXOC2, EXOC8, FAF2, FAM204A, FAM222B, FAM25A, FAR2, FBP2, FCGR1A, FGFR1OP2, FLVCR1, FOXA3, FPGS, FURIN, FUS, GART, GCN1, GCSH,
GFM1, GGT1, GLRX5, GLUL, GML, GPAT2, GPATCH1, GPR137C, H2AC7, H2BC26, H4C5, HEXIM1, HIGD2A, HNF1A, HSP90AB1, IBA57, IER3IP1, ILK, IMMT, IMPDH2, INTS4, IPMK, IPPK, IQCB1, IREB2,
KATNB1, KCTD10, KDM5C, KEAP1, KLF5, KRAS, KRT222, KRT8, KRTAP19-6, KRTAP21-1, KRTAP5-1, KRTAP9-3, KRTAP9-9, KRTCAP2, LACC1, LCE1F, LCE2C, LENG1, LEO1, LMNA, LSM12, LYRM7, LYSMD1, MARK2, MDM2,
MED19, MED23, MED24, MEN1, MEX3A, MIX23, MRGPRX1, MRPL14, MRPL17, MRPL20, MRPL50, MRPS15, MRPS31, MRPS35, MRPS6, MTF1, MTHFD1, MTHFD2L, MYBL2, MYG1, NAA30, NAA35, NAMPT, NCOA4, NDUFA13,
NDUFA2, NDUFA5, NDUFA6, NDUFA8, NDUFA9, NDUFAF3, NDUFB1, NDUFB11, NDUFB4, NDUFB8, NDUFS1, NDUFS2, NDUFS4, NDUFS7, NDUFV1, NDUFV2, NEUROD2, NFE2L3, NFU1, NME2, NRAS, NSMCE1, NUP35, NXT1, ORC2,
ORC3, OSBPL9, OTUB1, PDSS2, PFAS, PHF12, PLEK2, PPP2R2A, PPP6C, PPY, PQBP1, PRDX3, PRUNE1, PSG11, PTK2, PTTG1, QRSL1, RAB10, RAB1A, RAB6A, RAB7A, RABIF, RAF1, RALGPS1, RARS2,
RB1CC1, RBM10, RCC1L, RCHY1, RCN1, RCOR2, RGP1, RNF181, RNF40, RPL13A, RPL15, RPL21, RPL23A, RPL35A, RPL36A, RPL6, RPL7L1, RPS10, RPS2, RPSA, RRN3, SAMD4B, SAP130, SCYL1, SDHAF1,
SDHB, SELENOK, SFTA2, SIGLEC11, SLC20A1, SLC22A25, SLC25A26, SLC25A28, SLC25A5, SLC2A1, SLC31A1, SLC35A2, SLC35D2, SLC38A2, SLC3A2, SLC4A1, SLC4A7, SLC7A1, SLC7A5, SMG1, SMIM3, SNRPD3, SPAG5, SPAG9, SPRR1B,
SSR2, STAMBP, STEAP3, STIP1, STX4, STXBP3, SUZ12, SYT2, TACC3, TADA3, TAF13, TAX1BP1, TCF7L2, TEX46, THOC6, THRAP3, TMEM167A, TMEM242, TMEM41B, TOMM70, TRAPPC2L, TRIM61, TRMT10C, TRMT11, TSC1,
TSC2, TSSK3, TTC24, TTC7A, UBIAD1, UGP2, UMPS, USP18, USP32, VPS26A, VPS54, VTI1B, WAPL, WDR36, WDR70, WFDC9, WSB2, YAP1, YEATS2, YIPF5, YWHAG, YWHAZ, ZBTB7B, ZFAND5, ZFX,
ZNF486, ZNF506, ZNF69, ZNF730, ZNHIT1

Gene set: HCC2998
